Organism: Homo sapiens
Source: DISEASES (Jensen lab), experiments channel; confidence from 1 to 5

Genes annotated directly (1):
- CBX7 (chromobox 7): confidence 0, TIGA

Genes annotated directly: confidence 1, TIGA (163):
FAM117A, TMEM178A, INHBA, MFF, IFNAR2, CDC37, TAC4, SURF2, LY6G6C, OBP2B, ZNF335, LY6G5C, FLOT1, LY6G6D, SPATA25, APOM, CTRB2, TMEM97, ITGA7, TUBB, NEURL2, ENOSF1, RPL24, ICAM5, ZFP1,
FDX2, ABCA1, CTRB1, COL4A4, COL4A3, POLG, DNMBP, ABCA7, ARHGAP21, IER3, PDGFB, PDE4A, SARNP, AIF1, THUMPD2, CPN1, COL10A1, ARID3A, ZGLP1, CSNK2B, MDC1, POLDIP2, LDHD, OR10P1, SURF1,
TSBP1, CEP97, CTSA, CR1L, PILRA, PCIF1, DDR1, ORMDL2, DENND1B, PILRB, CD34, STKLD1, PRTFDC1, ICAM3, NFKBIL1, RPL3, BCAR1, CD63, SURF4, NCOA5, LTB, CLIC1, FRK, CD46, SURF6,
ATP6V1G2, TSC22D4, IFNAR1, SARM1, DDAH2, FEM1A, GPX4, SLC12A5, OAS3, SPDYE3, ZBTB11, VTN, KDM4C, RPL7A, SPEF2, MEPCE, LST1, ABHD16A, RDH5, RAVER1, SLC46A1, IFT20, SBNO2, POLR2E, FANCI,
MYDGF, PRRC2A, PPP1R35, REST, TNF, MED22, SPACDR, MRPL4, RLBP1, VMA12, NIPSNAP3B, TMEM259, GDF11, NYAP1, OAS1, TMT1B, NCR3, LTA, VSTM2A, DPP9, MMP9, GPANK1, TNFAIP1, IL10RB, ARHGAP45,
SPINK2, MPIG6B, SLC35B1, OAS2, ICAM4, ABHD2, C6orf47, TYMS, DNAJC14, ICAM1, LY6G5B, CETN1, DDX39B, GRIN3B, ZCWPW1, LRIT3, LY6G6F, TYK2, WDR18, PLTP, C1orf53, RPH3A, BAG6, TRPM3, POLR2B,
CLUL1, SEBOX, KAT7, CNN2, LHX9, NXPE3, TIPE1, NT5DC1, BLOC1S1, CFDP1, COLEC12, NOA1, ZNRF1

Genes annotated directly: confidence 2, TIGA (128):
ACAD10, ADAMTS9, AGER, AGPAT1, ALDH1A2, ALDH2, ALG2, APOC1, APOC2, APOC4, APOE, AQP9, ARMS2, ASPM, ATF6B, ATXN2, B3GLCT, BAIAP2L2, BCAM, BRAP, BTBD16, C2, C3, C4A, C4B,
C6orf15, C9, CAPS, CASP6, CATSPERD, CCHCR1, CCR9, CETP, CFB, CFH, CFHR1, CFHR2, CFHR3, CFHR4, CFHR5, CFI, CHMP7, CIMIP1, CLPTM1, CMSS1, COL15A1, COL8A1, CYP21A2, DAB2, DMBT1,
DUS3L, DXO, EGFL8, EHMT2, F13B, FILIP1L, FKBPL, FUT3, FUT5, FUT6, FYB1, GAR1, GPR108, GPSM3, HERC2, HERPUD1, HSPH1, HTRA1, KCNT2, KMT2E, LIPC, LOXL2, LZTFL1, MAGI2, MCUB,
NDUFA11, NECTIN2, NELFE, NEU1, NLRC5, NOTCH4, NPLOC4, NRTN, NSMCE4A, OCA2, PBX2, PICK1, PLA2G12A, PLA2G6, PLEKHA1, POLR1C, POLR2F, POU5F1, PPT2, PRR22, PRRT1, PSORS1C1, PSORS1C2, R3HCC1, RAD51B,
RANBP3, RELB, RNF5, RRH, SEC61B, SH2D3A, SKIC2, SLC12A3, SLC16A8, SLC44A4, SLC6A20, SOX10, SRPK2, SYN3, TACC2, TCF19, TGFBR1, TIMP3, TNFRSF10A, TNFRSF10D, TNFSF14, TNXB, TOMM40, TRIP10, VAV1,
VMAC, WHR1, ZBTB12

Term: age related macular degeneration
A degeneration of macula and posterior pole that is characterized by a loss of vision in the center of the visual field (the macula) resulting from damage to the retina and resulting in blurring of the sharp central vision.
Identifier: DOID:10871
Synonyms: age related maculopathies; age related maculopathy; senile macular degeneration; senile macular retinal degeneration
Parent terms: is a autosomal dominant disease; is a degeneration of macula and posterior pole
